Disease: dermatitis herpetiformis
Species: Rattus norvegicus
Database: Alliance of Genome Resources disease annotations
Description: Rare, chronic, papulo-vesicular disease characterized by an intensely pruritic eruption consisting of various combinations of symmetrical, erythematous, papular, vesicular, or bullous lesions. The disease is strongly associated with the presence of HLA-B8 and HLA-DR3 antigens. A variety of different autoantibodies has been detected in small numbers in patients with dermatitis herpetiformis.
Identifier: DOID:8505
Synonyms: dermatosis herpetiformis; Duhring's disease; Duhring disease
Parent terms: is a autoimmune disease of skin and connective tissue; is a vesiculobullous skin disease
Evidence codes: IEA electronic annotation

Associated genes (4):
- Eln (elastin): implicated via orthology, IEA based on ELN (Hsa)
- Lta (lymphotoxin alpha): implicated via orthology, IEA based on LTA (Hsa)
- Tnf (tumor necrosis factor): implicated via orthology, IEA based on TNF (Hsa)
- Vegfa (vascular endothelial growth factor A): marker via orthology, IEA based on VEGFA (Hsa)
